# Nonnuclear polymorphic congenital cataract

Organism: Homo sapiens
Source: DisGeNET, all sources
Class: Congenital Abnormality

Score 0.1 to 0.3 (1):
- CRYGD (crystallin gamma D)

Score below 0.1, mostly text-mined (70):
SDHD, F2, RET, CXCL12, SDHB, TGFB1, TSPAN1, HIVEP3, ACTA2, AREG, ATF4, BCL2, SLC25A20, CAPN2, CCK, CNR1, CPT1A, CRYGA, CRYGB, MAPK14, DDIT3, DUSP1, EGF, FOXM1, FN1,
GLB1, HDGF, HSP90AA1, IDH1, IFNG, CCN1, CXCL10, JAK1, KRAS, LGALS1, SMAD2, MAGEA3, MAX, MET, NRAS, PDGFRB, PDK1, PIK3CA, MAPK3, RB1, CCL5, SDHC, SNAI2, SPP1, STAT3,
ELOC, TGFB1I1, TGFBR1, TNF, TNP1, TP53, VEGFA, VHL, TRPV1, WNT7B, CXCR4, ARID1A, BAP1, MRC2, PBRM1, ACKR3, MCPH1, MIR21, MIR26B, PSC

UMLS: C3888391
